Gene set: ZNF638
Species: Homo sapiens
Database: Enrichr library Enrichr Submissions TF-Gene Coocurrence
Set type: genes that most often occur with a transcription factor in gene lists submitted by users
Resource: http://amp.pharm.mssm.edu/Enrichr

Genes (299):
ACTB ACTR2 ADNP AFF4 AHCTF1 AHNAK AKAP9 ANKRD12 ANKRD17 APC ARHGAP5 ARID1A ARID4B ASH1L ATM ATP2B1 ATRX BAZ1B BAZ2B BBX BCLAF1 BDP1 BIRC6 BOD1L1 BPTF
BRWD1 CAND1 CANX CAPRIN1 CBX5 CCAR1 CCDC88A CCNL1 CCNT2 CD2AP CDK13 CEP170 CEP350 CHD1 CHD2 CHD4 CHD6 CHD9 CIRBP CLTC CNOT1 COLEC11 CPSF6 CREB1 CREBBP
CSDE1 CSNK1A1 CTDSP2 CUL3 DDR2 DDX17 DDX21 DDX3X DDX5 DEK DHX15 DHX9 DIDO1 DLG1 DMTF1 DNAJA1 DST DYNC1H1 EEA1 EEF1A1 EIF3A EIF4A2 EIF4G2 EIF4G3 EIF5B
EPRS1 ERBIN FLNB FRYL FUBP1 FXR1 G3BP1 GIGYF2 GOLGA4 GOLGB1 GPBP1 GPI GTF2I HECTD1 HELZ HNRNPA1 HNRNPA2B1 HNRNPA3 HNRNPC HNRNPD HNRNPDL HNRNPH1 HNRNPK HNRNPM HNRNPR
HNRNPU HOOK1 HOOK2 HOOK3 HP1BP3 HSP90AA1 HSP90AB1 HSP90B1 HSPA8 HSPD1 HSPH1 HUWE1 ILF3 IPO7 IQGAP1 JMJD1C KIF5B KMT2A KMT2C KMT2E KPNB1 KTN1 LARP4 LCOR LPP
LRIG1 LRRFIP1 LUC7L3 MACF1 MAP1B MAP4K4 MAT2A MATR3 MBNL1 MED13 MGA MKI67 MRPS7 MTDH MTF2 MYCBP2 N4BP2L2 NAA15 NAP1L1 NCOA3 NCOR1 NEMF NF1 NFAT5 NFIB
NIPBL NKTR NOP58 NPM1 NR3C1 NUCKS1 NUCLEOLIN NUFIP2 OGA OGT OSBPL8 PABPC1 PAPOLA PBRM1 PCBP2 PCM1 PDPK1 PDS5A PDS5B PHF3 PHIP PICALM PIK3C2A PIK3R1 PKN2
PNISR PNN POLR1G PPIG PPP1CB PPP1R12A PPP6R3 PRKCSH PRKDC PRP4K PRPF40A PRRC2C PSIP1 PTEN PUM1 PUM2 PXDN RANBP2 RB1CC1 RBBP6 RBM25 RBM26 RBM39 RBM5 RBM6
RBMX REV3L RICTOR RIF1 ROCK1 ROCK2 RPS24 RSF1 RSRC2 RTN4 SCAF11 SEC62 SENP6 SERBP1 SETD2 SETX SF3B1 SFPQ SLTM SMARCA2 SMARCA4 SMARCA5 SMARCAD1 SMC3 SMC4
SMCHD1 SMG1 SON SPAG9 SPEN SPTBN1 SREK1 SRRM1 SRRM2 SRSF1 SRSF10 SRSF11 SRSF3 SRSF5 SRSF6 SRSF7 SSB STAG2 SYNCRIP SYNE2 TAOK1 TARDBP TASOR TAX1BP1 TBL1XR1
TCERG1 TFRC THOC2 THRAP3 TIA1 TMPO TNPO1 TNRC6B TOP1 TOP2B TPR TRA2A TRA2B TRAF3 TRIM33 TRIP12 TTC3 TXNIP U2SURP UBE3A UBN2 UBR5 UPF2 USP34 USP47
USP9X UTRN VIM VPS13C WAC WAPL WNK1 WSB1 XPO1 XRCC5 YLPM1 YTHDC1 YWHAE YWHAZ ZBTB20 ZC3H11A ZFC3H1 ZFR ZMYM2 ZMYM4 ZMYND8 ZNF148 ZNF292 ZRANB2
